Organism: Arabidopsis thaliana
Source: Gene Ontology annotations
Aspect: cellular component
Evidence codes: IBA biological aspect of ancestor; IDA direct assay; IEA electronic annotation; ISS sequence or structural similarity

Genes annotated directly (4):
- DPB2: part of, IEA; IBA
- TIL2: part of, IEA; ISS; IBA
- NF-YB11 (nuclear factor Y, subunit B11): part of, IBA
- TIL1: part of, IDA PMID:16212602; IEA; IBA

GO term: epsilon DNA polymerase complex
A heterotetrameric DNA polymerase complex that catalyzes processive DNA synthesis in the absence of PCNA, but is further stimulated in the presence of PCNA. The complex contains a large catalytic subunit and three small subunits, and is best characterized in Saccharomyces, in which the subunits are named Pol2p, Dpb2p, Dpb3p, and Dpb4p. Some evidence suggests that DNA polymerase epsilon is the leading strand polymerase; it is also involved in nucleotide-excision repair and mismatch repair.
Identifier: GO:0008622
Synonyms: DNA polymerase epsilon complex
Parent terms: is a DNA polymerase complex; is a nuclear protein-containing complex; part of nuclear chromosome
